Organism: Homo sapiens
Source: Gene Ontology annotations
Aspect: cellular component
Evidence codes: IBA biological aspect of ancestor; IDA direct assay; NAS non-traceable author statement

Genes annotated directly (4):
- KPTN (kaptin, actin binding protein): part of, IDA PMID:28199306; NAS PMID:28199306; IBA
- KICS2: part of, IDA PMID:28199306; NAS PMID:28199306; IBA
- SZT2: part of, IDA PMID:28199306; NAS PMID:28199306; IBA
- ITFG2 (integrin alpha FG-GAP repeat containing 2): part of, IDA PMID:28199306; NAS PMID:28199306; IBA

GO term: KICSTOR complex
A protein complex that regulates the TORC1 signaling pathway in response to nutrients. The KICSTOR complex is composed of KPTN, ITFG2, C12orf66 and SZT2.
Identifier: GO:0140007
Parent terms: is a protein-containing complex
